# lysosomal storage disease

Organism: Drosophila melanogaster
Source: Alliance of Genome Resources disease annotations
Further genes annotated only to more specific terms: 344
Evidence codes: IEA electronic annotation

An inherited metabolic disorder that involve an abnormal accumulation of substances inside the lysosome resulting from defects in lysosomal function.

Associated genes (16):
- CG10474 (uncharacterized protein): implicated via orthology, IEA based on AGA (Hsa)
- CG1827 (uncharacterized protein): implicated via orthology, IEA based on AGA (Hsa)
- CG4372 (uncharacterized protein): implicated via orthology, IEA based on AGA (Hsa)
- CG5731 (uncharacterized protein): implicated via orthology, IEA based on Gla (Rno)
- CG6978 (uncharacterized protein): implicated via orthology, IEA based on Slc17a5 (Mmu)
- CG7997 (uncharacterized protein): implicated via orthology, IEA based on Gla (Rno)
- ClC-b (Chloride channel-b): implicated via orthology, IEA based on CLCN7 (Hsa), clcn7 (Dre)
- fdl (fused lobes): implicated via orthology, IEA based on hexb (Dre)
- Gga (Golgi-localized, gamma-adaptin ear containing, ARF binding protein): implicated, CEA (P{UAS-Gga.RNAi.2}unspecified) PMID:21923734
- Hexo1 (Hexosaminidase 1): implicated via orthology, IEA based on hexb (Dre)
- Hexo2 (Hexosaminidase 2): implicated via orthology, IEA based on hexb (Dre)
- MFS10 (Major Facilitator Superfamily Transporter 10): implicated via orthology, IEA based on Slc17a5 (Mmu)
- MFS9 (Major Facilitator Superfamily Transporter 9): implicated via orthology, IEA based on Slc17a5 (Mmu)
- Mitf (mitf): implicated, CEA (P{KK113614}unspecified) PMID:26761346
- Picot (picot): implicated via orthology, IEA based on Slc17a5 (Mmu)
- Vps16A (Vacuolar protein sorting 16A): implicated via orthology, IEA based on vps16 (Dre)

Identifier: DOID:3211
Synonyms: disorder of lysosomal enzyme; inborn lysosomal enzyme disorder; lysosomal enzyme disorder; lysosomal enzyme disorders; lysosomal storage diseases; lysosomal storage metabolism disorder
Parent terms: is a inherited metabolic disorder
Child terms with annotated genes: Danon disease (1); aspartylglucosaminuria (3); Schindler disease (2); cystinosis (1); mucopolysaccharidosis (16); beta-mannosidosis (1); Mannosidase Deficiency Diseases (7); Lysosomal Storage Diseases, Nervous System (59); lipid storage disease (325)
